regulation of nervous system development
Xenopus tropicalis, Gene Ontology annotations

Any process that modulates the frequency, rate or extent of nervous system development, the origin and formation of nervous tissue.

Identifier: GO:0051960
Parent terms: is a regulation of multicellular organismal development
Regulates: regulates nervous system development
Child terms with annotated genes: regulation of myelination (5); regulation of neurogenesis (52); negative regulation of nervous system development (8); positive regulation of nervous system development (46)
Aspect: biological process
Evidence codes: IBA biological aspect of ancestor

Genes annotated directly (3):
- gbx2 (gastrulation brain homeobox 2, gene 1): involved in, IBA
- gbx2.2 (gastrulation brain homeobox 2, gene 2): involved in, IBA
- LOC116411524: involved in, IBA

Further genes annotated to more specific terms (80):
- nf2 (NF2, moesin-ezrin-radixin like (MERLIN) tumor suppressor)
- hes2 (hes family bHLH transcription factor 2)
- tnfrsf21 (tumor necrosis factor receptor superfamily member 21)
- slitrk6 (SLIT and NTRK like family member 6)
- hes5.4 (hairy and enhancer of split 5 gene 4)
- plxnd1 (plexin D1)
- dbnl (drebrin like)
- hes5.10 (hairy and enhancer of split 5 gene 10)
- clstn1 (calsyntenin 1)
- amigo1 (adhesion molecule with Ig-like domain 1)
- lrrc24 (leucine rich repeat containing 24)
- plxnb2 (plexin B2)
- numbl (numb homolog-like)
- ss18l1 (synovial sarcoma translocation gene on chromosome 18-like 1)
- hes5 (hes family bHLH transcription factor 5 gene 1)
- frx1l (FMR1 autosomal homolog 1)
- ncmap (non-compact myelin associated protein)
- esr-5 (bHLH-WRPW transcription factor ESR-5)
- rtn4rl2 (reticulon 4 receptor like 2)
- syndig1 (synapse differentiation inducing 1)
- clstn2 (calsyntenin 2)
- neurl1 (neuralized E3 ubiquitin protein ligase 1)
- slitrk2 (SLIT and NTRK like family member 2)
- rnf10 (ring finger protein 10)
- bhlhe40 (basic helix-loop-helix family member e40)
- ptpn13 (protein tyrosine phosphatase non-receptor type 13)
- notch3 (notch 3)
- fmr1 (fragile X messenger ribonucleoprotein 1)
- LOC101734770 (mucin-2-like)
- hes1 (hes family bHLH transcription factor 1)
- neurl3 (neuralized E3 ubiquitin protein ligase 3)
- numb (numb homolog)
- hes3 (hairy and enhancer of split 3)
- daam2 (dishevelled associated activator of morphogenesis 2)
- sema4d (semaphorin 4D)
- foxd3 (forkhead box D3)
- plxnc1 (plexin C1)
- ulk1 (unc-51 like autophagy activating kinase 1)
- znf335 (zinc finger protein 335)
- clstn3 (calsyntenin 3)
- lrrc4b (leucine rich repeat containing 4B)
- hes6 (hairy and enhancer of split 6, gene 1)
- plxnb3 (plexin B3)
- bhlhe41 (basic helix-loop-helix family member e41)
- dlst (dihydrolipoamide S-succinyltransferase (E2 component of 2-oxo-glutarate complex))
- hes7.2 (hes family bHLH transcription factor 7)
- amigo2 (adhesion molecule with Ig-like domain 2)
- kdm1a (lysine (K)-specific demethylase 1A)
- slitrk4 (SLIT and NTRK like family member 4)
- slitrk1 (SLIT and NTRK like family member 1)
- hes6.2 (hes family bHLH transcription factor 6)
- tenm4 (teneurin transmembrane protein 4)
- helt (helt bHLH transcription factor)
- serpinf1 (serpin peptidase inhibitor, clade F (alpha-2 antiplasmin, pigment epithelium derived factor), member 1)
- hes4 (hes family bHLH transcription factor 4)
- fxr1 (FMR1 autosomal homolog 1)
- srpx2 (sushi-repeat containing protein X-linked 2)
- hey2 (hes related family bHLH transcription factor with YRPW motif 2)
- hes5.8 (hairy and enhancer of split 5, gene 8)
- tiam1 (T cell lymphoma invasion and metastasis)
- ulk2 (unc-51 like autophagy activating kinase 2)
- pou5f3.2 (POU class 5 homeobox 3, gene 2)
- lrrtm1 (leucine rich repeat transmembrane neuronal 1)
- chodl (chondrolectin)
- prtg (protogenin)
- lrrc15 (leucine rich repeat containing 15 gene 1)
- slitrk5 (SLIT and NTRK like family member 5)
- lrrtm4 (leucine rich repeat transmembrane neuronal 4)
- hes5.2 (hairy and enhancer of split 5, gene 2)
- mkrn2 (makorin ring finger protein 2)
- zfyve27 (zinc finger FYVE domain containing 27)
- amigo3 (adhesion molecule with Ig-like domain 3)
- LOC100485014 (merlin)
- dct (dopachrome tautomerase)
- gp5 (glycoprotein V platelet)
- cst7 (cystatin F)
- rtn4rl1 (reticulon 4 receptor-like 1)
- plxnb1 (plexin B1)
- slitrk3 (SLIT and NTRK like family member 3)
- dbn1 (drebrin 1)
